Bach2
Mus musculus, miEAA, TransmiR Transcription factors precursor

microRNAs (91):
- mmu-mir-101c
- mmu-mir-12181
- mmu-mir-12196
- mmu-mir-128-2
- mmu-mir-129b
- mmu-mir-142b
- mmu-mir-155
- mmu-mir-185
- mmu-mir-1893
- mmu-mir-1929
- mmu-mir-1930
- mmu-mir-1956
- mmu-mir-1970c
- mmu-mir-1b
- mmu-mir-207
- mmu-mir-219c
- mmu-mir-21a
- mmu-mir-22
- mmu-mir-23a
- mmu-mir-24-2
- mmu-mir-27a
- mmu-mir-2861
- mmu-mir-3073a
- mmu-mir-335
- mmu-mir-3473e
- mmu-mir-34b
- mmu-mir-34c
- mmu-mir-3547
- mmu-mir-3960
- mmu-mir-3971
- mmu-mir-5125
- mmu-mir-5130
- mmu-mir-5131
- mmu-mir-5135
- mmu-mir-5619
- mmu-mir-599
- mmu-mir-6236
- mmu-mir-6347
- mmu-mir-6360
- mmu-mir-6391
- mmu-mir-6541
- mmu-mir-6546
- mmu-mir-671
- mmu-mir-6896
- mmu-mir-6903
- mmu-mir-6905
- mmu-mir-6912
- mmu-mir-6924
- mmu-mir-6927
- mmu-mir-6928
- mmu-mir-6945
- mmu-mir-6961
- mmu-mir-6963
- mmu-mir-6978
- mmu-mir-6979
- mmu-mir-6996
- mmu-mir-7001
- mmu-mir-7005
- mmu-mir-7015
- mmu-mir-7020
- mmu-mir-7021
- mmu-mir-7023
- mmu-mir-7024
- mmu-mir-7038
- mmu-mir-7043
- mmu-mir-7058
- mmu-mir-7059
- mmu-mir-7066
- mmu-mir-7069
- mmu-mir-7077
- mmu-mir-7078
- mmu-mir-7080
- mmu-mir-7081
- mmu-mir-7084
- mmu-mir-7086
- mmu-mir-7094-1
- mmu-mir-7115
- mmu-mir-7212
- mmu-mir-7223
- mmu-mir-760
- mmu-mir-761
- mmu-mir-7653
- mmu-mir-7659
- mmu-mir-7671
- mmu-mir-7681
- mmu-mir-7687
- mmu-mir-8095
- mmu-mir-8098
- mmu-mir-8119
- mmu-mir-875
- mmu-mir-92b
